Organism: Mus musculus
Source: MSigDB 2026.2.Mm, GO biological process

Members (122):
- Actn2 (actinin alpha 2)
- Add1 (adducin 1)
- Add2 (adducin 2)
- Add3 (adducin 3)
- Apc (APC, WNT signaling pathway regulator)
- Apc2 (APC regulator of WNT signaling pathway 2)
- Aqp2 (aquaporin 2)
- Arhgef1 (Rho guanine nucleotide exchange factor 1)
- Arhgef2 (Rho/Rac guanine nucleotide exchange factor 2)
- Arpc2 (actin related protein 2/3 complex, subunit 2)
- Asph (aspartate-beta-hydroxylase)
- Atxn7 (ataxin 7)
- Aurkb (aurora kinase B)
- Avil (advillin)
- Bbof1 (basal body orientation factor 1)
- Bmerb1 (bMERB domain containing 1)
- Camsap1 (calmodulin regulated spectrin-associated protein 1)
- Camsap2 (calmodulin regulated spectrin-associated protein family, member 2)
- Camsap3 (calmodulin regulated spectrin-associated protein family, member 3)
- Capg (capping actin protein, gelsolin like)
- Capza1 (capping actin protein of muscle Z-line subunit alpha 1)
- Capza1b (capping actin protein of muscle Z-line subunit alpha 1B)
- Capza2 (capping actin protein of muscle Z-line subunit alpha 2)
- Capza3 (capping actin protein of muscle Z-line subunit alpha 3)
- Capzb (capping actin protein of muscle Z-line subunit beta)
- Carmil1 (capping protein regulator and myosin 1 linker 1)
- Carmil2 (capping protein regulator and myosin 1 linker 2)
- Ccdc88c (coiled-coil domain containing 88C)
- Ccn2 (cellular communication network factor 2)
- Ccsap (centriole, cilia and spindle associated protein)
- Cfl1 (cofilin 1, non-muscle)
- Cfl2 (cofilin 2, muscle)
- Cib1 (calcium and integrin binding 1)
- Ckap2 (cytoskeleton associated protein 2)
- Ckap2l (cytoskeleton associated protein 2-like)
- Clasp1 (CLIP associating protein 1)
- Clasp2 (CLIP associating protein 2)
- Cracd (capping protein inhibiting regulator of actin)
- Diaph3 (diaphanous related formin 3)
- Dstn (destrin)
- Eml4 (echinoderm microtubule associated protein like 4)
- Eps8 (EGFR pathway substrate 8)
- Evl (Ena-vasodilator stimulated phosphoprotein)
- F2rl1 (F2R like trypsin receptor 1)
- Fgf13 (fibroblast growth factor 13)
- Flii (flightless I actin binding protein)
- Gas2l1 (growth arrest-specific 2 like 1)
- Gas2l2 (growth arrest-specific 2 like 2)
- Gsn (gelsolin)
- Hdac6 (histone deacetylase 6)
- Hdgfl3 (HDGF like 3)
- Htr1a (5-hydroxytryptamine (serotonin) receptor 1A)
- Htt (huntingtin)
- Katnb1 (katanin p80 (WD40-containing) subunit B 1)
- Kif18a (kinesin family member 18A)
- Kif18b (kinesin family member 18B)
- Kif19a (kinesin family member 19A)
- Kif21a (kinesin family member 21A)
- Kif24 (kinesin family member 24)
- Kif2b (kinesin family member 2B)
- Kif2c (kinesin family member 2C)
- Lima1 (LIM domain and actin binding 1)
- Lmod1 (leiomodin 1 (smooth muscle))
- Lmod2 (leiomodin 2 (cardiac))
- Lmod3 (leiomodin 3 (fetal))
- Map1a (microtubule-associated protein 1 A)
- Map1b (microtubule-associated protein 1B)
- Map1s (microtubule-associated protein 1S)
- Map2 (microtubule-associated protein 2)
- Map6d1 (MAP6 domain containing 1)
- Mical1 (microtubule associated monooxygenase, calponin and LIM domain containing 1)
- Mical2 (microtubule associated monooxygenase, calponin and LIM domain containing 2)
- Mical3 (microtubule associated monooxygenase, calponin and LIM domain containing 3)
- Mid1 (midline 1)
- Mid1ip1 (Mid1 interacting protein 1 (gastrulation specific G12-like (zebrafish)))
- Mtpn (myotrophin)
- Nav3 (neuron navigator 3)
- Nckap5 (NCK-associated protein 5)
- Nckap5l (NCK-associated protein 5-like)
- Nedd1 (neural precursor cell expressed, developmentally down-regulated gene 1)
- Nes (nestin)
- Pdxp (pyridoxal (pyridoxine, vitamin B6) phosphatase)
- Pik3ca (phosphatidylinositol-4,5-bisphosphate 3-kinase catalytic subunit alpha)
- Plek (pleckstrin)
- Plekhh2 (pleckstrin homology, MyTH4 and FERM domain containing H2)
- Ppp1r9b (protein phosphatase 1, regulatory subunit 9B)
- Rdx (radixin)
- Rhoa (ras homolog family member A)
- Rp1 (retinitis pigmentosa 1 (human))
- Scin (scinderin)
- Sema5a (sema domain, seven thrombospondin repeats (type 1 and type 1-like), transmembrane domain (TM) and short cytoplasmic domain, (semaphorin) 5A)
- Sgk1 (serum/glucocorticoid regulated kinase 1)
- Sh3bp1 (SH3-domain binding protein 1)
- Shroom2 (shroom family member 2)
- Smn1 (survival motor neuron 1)
- Spast (spastin)
- Specc1l (sperm antigen with calponin homology and coiled-coil domains 1-like)
- Spef1 (sperm flagellar 1)
- Stmn1 (stathmin 1)
- Stmn2 (stathmin-like 2)
- Stmn3 (stathmin-like 3)
- Stmn4 (stathmin-like 4)
- Stmnd1 (stathmin domain containing 1)
- Svil (supervillin)
- Swap70 (SWA-70 protein)
- Taok1 (TAO kinase 1)
- Tmod1 (tropomodulin 1)
- Tmod2 (tropomodulin 2)
- Tmod3 (tropomodulin 3)
- Tmod4 (tropomodulin 4)
- Tpm1 (tropomyosin 1, alpha)
- Tpx2 (TPX2, microtubule-associated)
- Trim54 (tripartite motif-containing 54)
- Trpv4 (transient receptor potential cation channel, subfamily V, member 4)
- Ttbk2 (tau tubulin kinase 2)
- Twf1 (twinfilin actin binding protein 1)
- Twf2 (twinfilin actin binding protein 2)
- Vil1 (villin 1)
- Vill (villin-like)
- Vps4b (vacuolar protein sorting 4B)
- Wdr1 (WD repeat domain 1)
- Wdr47 (WD repeat domain 47)

Set: GOBP_PROTEIN_DEPOLYMERIZATION
protein depolymerization
Exact source: GO:0051261
